Organism: Homo sapiens
Source: Probes & Drugs

Targets (7):
- ALDH1A1 (aldehyde dehydrogenase 1 family member A1): biochemical pActivity 4.4
- ALOX15 (arachidonate 15-lipoxygenase): biochemical pActivity 5.1
- FBXO3 (F-box protein 3): biochemical pActivity 4.7
- HTR6 (5-hydroxytryptamine receptor 6): antagonist; biochemical pActivity 8.76; cellular pActivity 8.16
- KDM4E (lysine demethylase 4E): biochemical pActivity 4.4
- KMT2A (lysine methyltransferase 2A): biochemical pActivity 4.9
- MEN1 (menin 1): biochemical pActivity 4.9

Compound: SB 258585
